CXCL12-activated CXCR4 signaling pathway
Xenopus tropicalis, Gene Ontology annotations

The series of molecular signals initiated by the binding of the C-X-C chemokine CXCL12 to a C-X-C chemokine type 4 receptor (CXCR4) on the surface of a target cell, and ending with the regulation of a downstream cellular process, e.g. transcription.

Identifier: GO:0038160
Synonyms: CXCL12-activated CXCR4 signalling pathway
Parent terms: is a chemokine (C-X-C motif) ligand 12 signaling pathway; is a C-X-C chemokine receptor CXCR4 signaling pathway
Aspect: biological process
Evidence codes: IBA biological aspect of ancestor; ISS sequence or structural similarity

Genes annotated directly (2):
- cxcl12 (C-X-C motif chemokine ligand 12): acts upstream of or within, ISS
- wbp1l (WW domain binding protein 1 like): involved in, IBA
